Gene set: gskip
Species: Homo sapiens
Database: Harmonizome dataset GeneRIF Biological Term Annotations
Description: GSK3B interacting protein. This gene encodes a protein that is involved as a negative regulator of GSK3-beta in the Wnt signaling pathway. The encoded protein may play a role in the retinoic acid signaling pathway by regulating the functional interactions between GSK3-beta, beta-catenin and cyclin D1, and it regulates the beta-catenin/N-cadherin pool. The encoded protein contains a GSK3-beta interacting domain (GID) in its C-terminus, which is similar to the GID of Axin. The protein also contains an evolutionarily conserved RII-binding domain, which facilitates binding with protein kinase-A and GSK3-beta, enabling its role as an A-kinase anchoring protein. Alternatively spliced transcript variants have been observed for this gene. [provided by RefSeq, Dec 2012] (NCBI Entrez Gene Database, 51527)
Set type: biological term
Association: gene-biological term associations from literature-supported statements describing functions of genes
Measurement: association by literature curation

Genes (2):
- GSK3B (glycogen synthase kinase 3 beta)
- GSKIP (GSK3B interacting protein)
